Organism: Homo sapiens
Source: Harmonizome dataset DISEASES Text-mining Gene-Disease Association Evidence Scores
Set type: disease
Association: gene-disease associations from automated text-mining of biomedical literature
Measurement: association by text-mining

Genes (8):
- MAOA (monoamine oxidase A)
- FLNA (filamin A)
- FMR1 (fragile X messenger ribonucleoprotein 1)
- CTSB (cathepsin B)
- CRH (corticotropin releasing hormone)
- APP (amyloid beta precursor protein)
- F2 (coagulation factor II, thrombin)
- POMC (proopiomelanocortin)

Set: avoidant personality disorder
A personality disorder that is characterized by a pervasive pattern of social inhibition, feelings of inadequacy, extreme sensitivity to negative evaluation, and avoidance of social interaction. (Human Disease Ontology, DOID_1509)
